Relations of Homo sapiens SHBG in curated interaction databases, through Pathway Commons

SHBG interacts with A2M (BIND/BioGRID/HPRD) [PMID 15862967]; ACP3 (BIND/BioGRID/HPRD) [PMID 15862967]; ACTA2 (BIND/BioGRID/HPRD) [PMID 15862967]; ACTB (BIND/BioGRID/HPRD) [PMID 15862967]; ACTG2 (BIND/BioGRID/HPRD) [PMID 15862967]; AK2 (BIND/BioGRID/HPRD) [PMID 15862967]; AKR1B1 (BioGRID) [PMID 15862967]; AP1B1 (BIND/BioGRID/HPRD) [PMID 15862967]; AP2A1 (BIND/BioGRID/HPRD) [PMID 15862967]; APEH (BIND/BioGRID/HPRD) [PMID 15862967]; APOBEC3C (BIND/BioGRID/HPRD) [PMID 15862967]; APOD (BioGRID) [PMID 15862967]; ASB16-AS1 (BioGRID/HPRD) [PMID 15862967]; ATP5F1A (BIND/BioGRID/HPRD) [PMID 15862967]; AZGP1 (BioGRID) [PMID 15862967]; CAPN1 (BIND) [PMID 15862967]; CD177 (BIND/BioGRID/HPRD) [PMID 15862967]; CEP192 (BIND) [PMID 15862967]; CLDN4 (BIND/BioGRID/HPRD) [PMID 15862967]; CLEC4G (IntAct/BioGRID) [PMID 18230642, 18624398]; CNTNAP3B (IntAct/BioGRID) [PMID 28514442]; COL1A2 (BIND/BioGRID/HPRD) [PMID 15862967]; CTSD (BIND/BioGRID/HPRD) [PMID 15862967]; DDX3Y (BIND/BioGRID/HPRD) [PMID 15862967]; DES (BIND/BioGRID/HPRD) [PMID 15862967].
SHBG interacts with DSTN (BIND/BioGRID/HPRD) [PMID 15862967]; EEF1A1 (BIND/BioGRID/HPRD) [PMID 15862967]; EIF3E (BioGRID) [PMID 15862967]; EIF3F (BIND/HPRD) [PMID 15862967]; FLNA (BIND/BioGRID/HPRD) [PMID 15862967]; FLOT1 (BIND/BioGRID/HPRD) [PMID 15862967]; FYTTD1 (BIND/BioGRID/HPRD) [PMID 15862967]; GNB2 (IntAct/BioGRID) [PMID 28514442]; GRB2 (IntAct/BioGRID) [PMID 18230642, 18624398]; HDHD5 (BIND/BioGRID/HPRD) [PMID 15862967]; HPSE (HPRD) [PMID 15862967]; HYI (BioGRID) [PMID 15862967]; JMJD7 (HPRD) [PMID 15862967]; KLK4 (BIND/BioGRID/HPRD) [PMID 15862967]; LRP2 (BIND) [PMID 16143106]; MPDU1 (BIND/BioGRID/HPRD) [PMID 15862967]; MT1F (BIND/BioGRID/HPRD) [PMID 15862967]; MT1G (BIND/BioGRID/HPRD) [PMID 15862967]; MT2A (BIND/BioGRID/HPRD) [PMID 15862967]; MXD4 (BIND/BioGRID) [PMID 15862967]; NOMO1 (BIND/BioGRID/HPRD) [PMID 15862967]; NOMO3 (HPRD) [PMID 15862967]; PACSIN2 (BioGRID) [PMID 15862967]; PKM (BIND/BioGRID/HPRD) [PMID 15862967]; PLA2G4A (BioGRID) [PMID 15862967].
SHBG interacts with PLA2G4B (BIND/HPRD) [PMID 15862967]; PLP2 (BIND/BioGRID/HPRD) [PMID 15862967]; PSTPIP1 (BioGRID) [PMID 15862967]; PSTPIP2 (BIND/HPRD) [PMID 15862967]; PTGDS (BIND/BioGRID/HPRD) [PMID 15862967]; RALBP1 (HPRD) [PMID 15862967]; RMND5B (BIND/BioGRID/HPRD) [PMID 15862967]; SEMA3F (BIND/BioGRID/HPRD) [PMID 15862967]; SLC37A1 (BIND) [PMID 15862967]; SLC37A4 (BioGRID) [PMID 15862967]; SLC9A6 (HPRD) [PMID 15862967]; SNAPIN (BIND/HPRD) [PMID 15862967]; SNRNP70 (BioGRID) [PMID 15862967]; SOCS3 (BIND) [PMID 15862967]; SORD (BIND/BioGRID/HPRD) [PMID 15862967]; SPMIP6 (BIND/HPRD) [PMID 15862967]; SRF (BioGRID) [PMID 15862967]; SRI (BIND/BioGRID/HPRD) [PMID 15862967]; TINAGL1 (BioGRID) [PMID 15862967]; TMEM236 (IntAct/BioGRID) [PMID 28514442, 33961781]; TSPAN1 (HPRD) [PMID 15862967]; UBE2O (BIND/BioGRID) [PMID 15862967]; UBE3A (BIND/BioGRID/HPRD) [PMID 15862967]; ZC3H12A (BIND/HPRD) [PMID 15862967].